# BL1586 (EGFR)

Organism: Homo sapiens
Source: Harmonizome dataset NURSA Protein Complexes
Set type: protein complex
Association: protein-protein complex associations by identification of protein in complex recovered using IP-MS
Measurement: protein complex by immuno-precipitation followed by mass spectrometry

Genes (65):
- ACTB (actin beta)
- CARM1 (coactivator associated arginine methyltransferase 1)
- IQGAP1 (IQ motif containing GTPase activating protein 1)
- MARS1 (methionyl-tRNA synthetase 1)
- PCBP1 (poly(rC) binding protein 1)
- EEF1A1 (eukaryotic translation elongation factor 1 alpha 1)
- PLOD3 (procollagen-lysine,2-oxoglutarate 5-dioxygenase 3)
- HSPA5 (heat shock protein family A (Hsp70) member 5)
- DCD (dermcidin)
- HNRNPA1 (heterogeneous nuclear ribonucleoprotein A1)
- IARS1 (isoleucyl-tRNA synthetase 1)
- MAP4 (microtubule associated protein 4)
- JUP (junction plakoglobin)
- PDXDC1 (pyridoxal dependent decarboxylase domain containing 1)
- SEC61G (SEC61 translocon subunit gamma)
- TUBA4A (tubulin alpha 4a)
- SRRM2 (serine/arginine repetitive matrix 2)
- HSPA1B (heat shock protein family A (Hsp70) member 1B)
- VARS1 (valyl-tRNA synthetase 1)
- SEC23IP (SEC23 interacting protein)
- DSP (desmoplakin)
- TUBB (tubulin beta class I)
- EEF1A2 (eukaryotic translation elongation factor 1 alpha 2)
- VIM (vimentin)
- EIF2S1 (eukaryotic translation initiation factor 2 subunit alpha)
- YWHAZ (tyrosine 3-monooxygenase/tryptophan 5-monooxygenase activation protein zeta)
- LMNA (lamin A/C)
- CKAP5 (cytoskeleton associated protein 5)
- CLASP2 (cytoplasmic linker associated protein 2)
- HSP90AB1 (heat shock protein 90 alpha family class B member 1)
- TRIM21 (tripartite motif containing 21)
- G3BP1 (G3BP stress granule assembly factor 1)
- HSPB1 (heat shock protein family B (small) member 1)
- USP10 (ubiquitin specific peptidase 10)
- DDX3Y (DEAD-box helicase 3 Y-linked)
- TRIP13 (thyroid hormone receptor interactor 13)
- EEF1D (eukaryotic translation elongation factor 1 delta)
- PCBP2 (poly(rC) binding protein 2)
- HSPA8 (heat shock protein family A (Hsp70) member 8)
- HNRNPU (heterogeneous nuclear ribonucleoprotein U)
- HSPA6 (heat shock protein family A (Hsp70) member 6)
- GAPDH (glyceraldehyde-3-phosphate dehydrogenase)
- RPLP0 (ribosomal protein lateral stalk subunit P0)
- TUBA3E (tubulin alpha 3e)
- PATL1 (PAT1 homolog 1, processing body mRNA decay factor)
- LRRFIP1 (LRR binding FLII interacting protein 1)
- SERPINB13 (serpin family B member 13)
- RPS27A (ribosomal protein S27a)
- EPRS1 (glutamyl-prolyl-tRNA synthetase 1)
- CAPRIN1 (cell cycle associated protein 1)
- TUBA1B (tubulin alpha 1b)
- CNOT1 (CCR4-NOT transcription complex subunit 1)
- SFN (stratifin)
- TUBB4B (tubulin beta 4B class IVb)
- TBK1 (TANK binding kinase 1)
- EIF4G1 (eukaryotic translation initiation factor 4 gamma 1)
- HSP90AA1 (heat shock protein 90 alpha family class A member 1)
- UBAP2L (ubiquitin associated protein 2 like)
- AZI2 (5-azacytidine induced 2)
- ANXA2 (annexin A2)
- ACTC1 (actin alpha cardiac muscle 1)
- SYNCRIP (synaptotagmin binding cytoplasmic RNA interacting protein)
- SERPINB4 (serpin family B member 4)
- HSP90B1 (heat shock protein 90 beta family member 1)
- RBBP4 (RB binding protein 4, chromatin remodeling factor)
